brush border
Macaca mulatta, Gene Ontology annotations

The dense covering of microvilli on the apical surface of an epithelial cell in tissues such as the intestine, kidney, and choroid plexus; the microvilli aid absorption by increasing the surface area of the cell.

Identifier: GO:0005903
Parent terms: is a cluster of actin-based cell projections; part of apical part of cell
Child terms with annotated genes: brush border membrane (32)
Aspect: cellular component
Evidence codes: IBA biological aspect of ancestor; IEA electronic annotation; ISS sequence or structural similarity

Genes annotated directly (9):
- MME (membrane metalloendopeptidase): located in, IEA; ISS
- MYO1A (myosin IA): located in, IEA | is active in, IBA
- MYO1B (myosin IB): is active in, IBA | located in, IEA; ISS
- MYO7B (myosin VIIB): located in, IEA | is active in, IBA
- SLC2A2 (solute carrier family 2 member 2): is active in, IBA | located in, IEA
- SLC34A1 (solute carrier family 34 member 1): is active in, IBA
- SLC34A2 (solute carrier family 34 member 2): is active in, IBA | located in, IEA
- SLC34A3 (solute carrier family 34 member 3): is active in, IBA | located in, IEA
- VCL (vinculin): located in, ISS

Genes annotated directly: located in, IEA (39):
ANKS4B LRP2 CUBN MYH14 MYH10 MINDY4 CORO2A EPS8 MYO6 CAPZA2 PLEC AQP1 VIL1 MYO1D PDZK1 FLII CDHR2 RALGDS CAPZB ACTN1 ACTR3 MYL6 SOAT2 DIAPH1 PLS1
DCXR NHERF4 SLC15A1 USH1C MYH9 DNM1L MYO1E PRKCI MYL12B LCTL ENPEP ADD3 ACTN3 ATP6V0A4

Further genes annotated to more specific terms (28):
- ABCG2 (ATP binding cassette subfamily G member 2)
- ACE2 (angiotensin converting enzyme 2)
- B4GALT1 (beta-1,4-galactosyltransferase 1)
- CA4 (carbonic anhydrase 4)
- CD36 (CD36 molecule)
- CDHR5 (cadherin related family member 5)
- CLTRN (collectrin, amino acid transport regulator)
- CYBRD1 (cytochrome b reductase 1)
- DRD5 (dopamine receptor D5)
- GNA12 (G protein subunit alpha 12)
- NHERF1 (NHERF family PDZ scaffold protein 1)
- PLB1 (phospholipase B1)
- PLD2 (phospholipase D2)
- SLC11A2 (solute carrier family 11 member 2)
- SLC17A4 (solute carrier family 17 member 4)
- SLC22A5 (solute carrier family 22 member 5)
- SLC26A6 (solute carrier family 26 member 6)
- SLC27A4 (solute carrier family 27 member 4)
- SLC28A1 (solute carrier family 28 member 1)
- SLC28A3 (solute carrier family 28 member 3)
- SLC3A1 (solute carrier family 3 member 1)
- SLC6A18 (solute carrier family 6 member 18)
- SLC6A19 (solute carrier family 6 member 19)
- SLC75A1 (solute carrier family 75 member 1)
- SLC7A11 (solute carrier family 7 member 11)
- SLC7A9 (solute carrier family 7 member 9)
- SLC9A3 (solute carrier family 9 member A3)
- TRPM6 (transient receptor potential cation channel subfamily M member 6)
